Kinase: TRIO (trio Rho guanine nucleotide exchange factor)
Species: Homo sapiens
Database: KEA3, HIPPIE library
Content: binding partners from HIPPIE

Interacting proteins (37):
ZNF232, RHOG, NAV1, SSU72, TNIP2, PPM1F, TRIO, ZNF785, TRIM25, RHOA, CPAP, CDC5L, ESR2, HNRNPL, PTPRS, DAB2, FLNA, ATP1A3, PTPRF, EXOC1, BLMH, MAPRE1, RAC1, ITSN2, RPE,
MYC, NAV2, NEK4, NUDCD1, PHLDA3, PTK2, NAV3, BCAS2, PTPRD, NTRK1, DISC1, LIMS1
